# negative regulation of proteolysis involved in protein catabolic process (GO:1903051)

Organism: Mus musculus
Source: miEAA, GO Annotations indirect mature

microRNAs (21):
- mmu-miR-466i-5p
- mmu-miR-362-3p
- mmu-miR-466k
- mmu-miR-27a-3p
- mmu-miR-672-5p
- mmu-miR-872-5p
- mmu-miR-466d-5p
- mmu-miR-615-5p
- mmu-miR-329-3p
- mmu-miR-466i-3p
- mmu-let-7b-5p
- mmu-miR-181a-5p
- mmu-miR-30e-5p
- mmu-miR-466l-5p
- mmu-miR-694
- mmu-miR-673-5p
- mmu-miR-466f-3p
- mmu-miR-149-5p
- mmu-miR-466o-3p
- mmu-miR-466m-3p
- mmu-miR-27b-3p
